# mitotic spindle assembly checkpoint signaling

Organism: Gallus gallus
Source: Gene Ontology annotations
Aspect: biological process
Evidence codes: IBA biological aspect of ancestor; IEA electronic annotation

A mitotic cell cycle checkpoint that delays mitotic sister chromatid separation and consequently the mitotic metaphase/anaphase transition until the spindle is correctly assembled and chromosomes are attached to the spindle. Spindle assembly checkpoint signaling begins with the activated Mph family kinase, and results in the inhibition of the Anaphase Promoting Complex and its activator Sleepy/Cdc20 by the mitotic checkpoint complex (MCC).

Genes annotated directly (4):
- BUB1 (BUB1 mitotic checkpoint serine/threonine kinase): involved in, IEA; IBA
- BUB1B (BUB1 mitotic checkpoint serine/threonine kinase B): involved in, IEA; IBA
- TEX14 (testis expressed 14, intercellular bridge forming factor): involved in, IEA; IBA
- ZW10 (zw10 kinetochore protein): involved in, IBA

Genes annotated directly: involved in, IBA; IEA (5):
KNTC1, MAD2L1, TTK, ZNF207, ZWILCH

Genes annotated directly: involved in, IEA (8):
GSG2, SPDL1, PLK1, ATM, MAD1L1, TPR, TRIP13, KLHL22

Identifier: GO:0007094
Synonyms: mitotic cell cycle spindle assembly checkpoint; mitotic checkpoint; mitotic spindle assembly checkpoint; mitotic spindle assembly checkpoint signalling; signal transduction involved in mitotic cell cycle spindle assembly checkpoint; signal transduction involved in mitotic spindle assembly checkpoint
Parent terms: is a negative regulation of mitotic metaphase/anaphase transition; is a spindle assembly checkpoint signaling; is a mitotic spindle checkpoint signaling
